autosomal recessive nonsyndromic deafness 104
Xenopus tropicalis, Alliance of Genome Resources disease annotations

An autosomal recessive nonsyndromic deafness that has material basis in mutation in the FAM65B gene on chromosome 6p22.

Identifier: DOID:0110465
Synonyms: autosomal recessive deafness 104; DEAFNESS, AUTOSOMAL RECESSIVE 104; DFNB104
Parent terms: is a autosomal recessive nonsyndromic deafness
Evidence codes: IEA electronic annotation

Associated genes (1):
- ripor2 (RHO family interacting cell polarization regulator 2): implicated via orthology, IEA based on RIPOR2 (Hsa)
